Cul3-RING ubiquitin ligase complex
Aspergillus nidulans FGSC A4, Gene Ontology annotations

A ubiquitin ligase complex in which a cullin from the Cul3 subfamily and a RING domain protein form the catalytic core; substrate specificity is conferred by a BTB-domain-containing protein.

Identifier: GO:0031463
Synonyms: BC3B complex; BCR3 complex; CDL3 complex; CRL3 complex; cullin-RING ligase 3
Parent terms: is a cullin-RING ubiquitin ligase complex
Aspect: cellular component
Evidence codes: IBA biological aspect of ancestor; IEA electronic annotation

Genes annotated directly (2):
- ANIA_03939 (cullin culC): part of, IBA
- ANIA_04272 (DNA repair protein RAD16): part of, IEA
